Organism: Homo sapiens
Source: miEAA, GO Annotations indirect mature

microRNAs (111):
hsa-miR-3144-5p, hsa-miR-4488, hsa-miR-3689d, hsa-miR-4652-5p, hsa-miR-6802-5p, hsa-miR-920, hsa-miR-3185, hsa-miR-6851-5p, hsa-miR-4795-5p, hsa-miR-4433b-3p, hsa-miR-8065, hsa-miR-9500, hsa-miR-1321, hsa-miR-4536-5p, hsa-miR-6746-5p, hsa-miR-6783-5p, hsa-miR-4448, hsa-miR-215-5p, hsa-miR-6745, hsa-miR-6772-3p, hsa-miR-4268, hsa-miR-6770-5p, hsa-miR-4472, hsa-let-7b-5p, hsa-miR-3191-3p,
hsa-miR-7106-5p, hsa-miR-4739, hsa-miR-6742-5p, hsa-miR-6756-5p, hsa-miR-3175, hsa-miR-6764-5p, hsa-miR-6731-5p, hsa-miR-766-3p, hsa-miR-4697-5p, hsa-miR-1914-3p, hsa-miR-200b-3p, hsa-miR-6796-5p, hsa-miR-6875-5p, hsa-miR-122-5p, hsa-miR-6500-5p, hsa-miR-5591-5p, hsa-miR-1915-3p, hsa-miR-6766-5p, hsa-miR-6127, hsa-miR-8085, hsa-miR-4779, hsa-miR-3151-5p, hsa-miR-6798-5p, hsa-miR-124-3p, hsa-miR-6824-5p,
hsa-miR-4756-5p, hsa-miR-6734-5p, hsa-miR-939-5p, hsa-miR-6848-5p, hsa-miR-4489, hsa-miR-4530, hsa-miR-6748-5p, hsa-miR-1237-5p, hsa-miR-4424, hsa-miR-1343-5p, hsa-miR-6794-5p, hsa-miR-6129, hsa-miR-6834-5p, hsa-miR-4510, hsa-miR-6822-3p, hsa-miR-2115-5p, hsa-miR-6830-5p, hsa-miR-3148, hsa-miR-133a-3p, hsa-miR-34a-5p, hsa-miR-34b-3p, hsa-miR-664b-5p, hsa-miR-338-3p, hsa-miR-6846-5p, hsa-miR-651-3p,
hsa-miR-615-5p, hsa-miR-200c-3p, hsa-miR-6800-5p, hsa-miR-4534, hsa-miR-631, hsa-miR-192-5p, hsa-miR-4725-5p, hsa-miR-5194, hsa-miR-92a-2-5p, hsa-miR-6810-5p, hsa-miR-345-3p, hsa-miR-4447, hsa-miR-4435, hsa-miR-30b-3p, hsa-miR-1226-5p, hsa-miR-3165, hsa-miR-363-5p, hsa-miR-765, hsa-miR-4633-3p, hsa-miR-615-3p, hsa-miR-4524a-3p, hsa-miR-6738-5p, hsa-miR-574-5p, hsa-miR-2467-5p, hsa-miR-6130,
hsa-miR-34c-5p, hsa-miR-6726-5p, hsa-miR-7113-5p, hsa-miR-3691-5p, hsa-miR-4300, hsa-miR-6134, hsa-miR-4716-3p, hsa-miR-144-3p, hsa-miR-625-5p, hsa-miR-6133, hsa-miR-3126-5p

microRNA set: T cell aggregation (GO:0070489)
